glycine betaine transport
Danio rerio, Gene Ontology annotations

The directed movement of glycine betaine, N-trimethylglycine, into, out of or within a cell, or between cells, by means of some agent such as a transporter or pore.

Identifier: GO:0031460
Synonyms: N-trimethylglycine transport
Parent terms: is a amino-acid betaine transport
Aspect: biological process
Evidence codes: ISS sequence or structural similarity

Genes annotated directly (1):
- slc7a6 (solute carrier family 7 member 6): involved in, ISS
